Organism: Homo sapiens
Source: DSigDB
Evidence: kinase inhibitor profiling, MRC panel

Targets (8):
- FLT1 (fms related receptor tyrosine kinase 1): 8.0% of control activity at 0.10uM; 13.0% of control activity at 1.00uM
- MAP2K2 (mitogen-activated protein kinase kinase 2): 12.0% of control activity at 0.10uM; 3.0% of control activity at 1.00uM
- MKNK1 (MAPK interacting serine/threonine kinase 1): 13.0% of control activity at 1.00uM
- MAP2K6 (mitogen-activated protein kinase kinase 6): 12.0% of control activity at 0.10uM; 10.0% of control activity at 1.00uM
- MAPKAPK5 (MAPK activated protein kinase 5): 14.0% of control activity at 1.00uM
- MAP2K1 (mitogen-activated protein kinase kinase 1): 13.0% of control activity at 0.10uM; 2.0% of control activity at 1.00uM
- MAPK15 (mitogen-activated protein kinase 15): 4.0% of control activity at 1.00uM
- MAP3K7 (mitogen-activated protein kinase kinase kinase 7): 5.0% of control activity at 0.10uM; 3.0% of control activity at 1.00uM

Compound: (5Z)-7-Oxozeaenol
